GO term: 1-alkenyl-2-acylglycerol choline phosphotransferase activity
Species: Rattus norvegicus
Database: Gene Ontology annotations
Description: Catalysis of the reaction: 1-alkenyl-2-acylglycerol + CDP-choline = plasmenylcholine + CMP.
Identifier: GO:0047359
Parent terms: is a phosphotransferase activity, for other substituted phosphate groups
Aspect: molecular function
Evidence codes: IEA electronic annotation; ISO sequence orthology; ISS sequence or structural similarity

Genes annotated directly (1):
- Cept1 (choline/ethanolamine phosphotransferase 1): enables, IEA; ISS; ISO
